MARK3 (Homo sapiens): relations recorded in MSigDB transcription factor motif sets

MARK3 has its expression controlled by ELK1; ETV7; FOXO4; GABPA; GABPB1; GABPB2; HSF1; NKX2-1; SPI1; YY1.